HDLM-2
Homo sapiens, Harmonizome dataset GDSC Cell Line Gene Expression Profiles

Set type: cell line
Association: gene-cell line associations by differential expression of gene across cell lines
Measurement: gene expression by microarray

High expression (376):
UCP3, CLDN14, MFN2, IL13, NOTCH4, HLA-DQB2, AUH, IL3RA, TNFRSF9, IL9, CCL17, PPID, HEMK1, PDCD1LG2, LORICRIN, OSTF1, ETV6, UBAC1, MGST3, TNFRSF11A, REPS2, ARID5A, NLGN4Y, LTA, ALOX5AP,
IL10RA, ARPP19, SEPTIN10, ZDHHC18, CISH, ZP2, CMTM6, CD86, CYSLTR2, TFG, ELL2, ITGB1BP1, RGS14, LAG3, RFXAP, TEX15, CBX7, SOWAHC, FAS, HLA-DQA1, LCP1, GTF2E1, JAK2, SLC2A9, IL12A,
RYBP, MAT2B, KCNC4, SLC1A1, SPMAP2, RNF19A, DCAKD, CYB5R4, USP13, MOB1A, HNRNPUL2, OR3A1, CALM3, TBX19, AHCYL1, CCL19, SLC13A4, PPP2R2B, KIF2A, CDC37L1, PPCDC, SPAG5, ITPR1, USP12, TEX2,
HDGFL3, RALB, CLIC2, CCL22, HOXB9, ETV7, ALDOC, IGSF3, RCL1, MAPK9, TDRD7, NMT1, XPO6, RAD50, HLA-DRB1, PUM3, RCAN2, PDCD6, CLEC16A, BATF3, ST8SIA4, FAF2, IL1R2, IL15RA, IL4,
CCL1, WASHC3, MSC, CCR7, TNFRSF8, SYNGR3, LMAN2, NCALD, ZBTB1, CYP19A1, POLR2G, CCR4, CEP72, IFNGR2, VRK2, PPA1, EED, NFIL3, NFKBIB, SATB1, BRINP2, IL2RA, MYBPC2, ERAP1, TBC1D22B,
HOMER2, RAP1A, DENND4A, BLVRA, NCOA2, STX11, DRC9, RASGRP1, ZPBP, DENND5A, HIGD2A, HLA-DQB1, HNRNPAB, EXOC2, RFX5, PIK3CA, ACTN3, KATNIP, ADGRE1, NUDT6, CD247, WDR48, RPP30, FOXN3, ADIPOR2,
CCR8, YPEL5, GGTLC1, RIOX2, BMAL2, STAT5B, IL15, WDR41, USP18, CDCA3, UIMC1, CA9, RLN1, MSRB2, SOX5, PSME1, UBE2Z, CCND2, ADORA3, SLAMF1, EPHB1, ENO3, ANO3, DHRS7, CMPK1,
PMCH, IKZF1, PARP3, CAMK4, CAMK1D, FARS2, PTP4A3, MLLT3, OAZ2, NFKB2, HLA-DRA, IRF4, RNF34, HIVEP3, KCNA3, HSDL2, RGS3, RAB9A, FOCAD, IL26, GOSR2, CD2, NECAP2, MYO5A, COX11,
CRLF2, ATP6V0E1, SIM1, PIK3R5, PTGIR, HLA-DPB1, RYR2, FABP6, TRIM9, EPB41L2, AP3S1, ITGAM, CLC, AFF3, CYTIP, EBI3, EDEM1, H6PD, CDKN2D, SEMA4D, EMC3, FAM90A1, VOPP1, HMGN5, APOLD1,
TFRC, FLOT2, INSIG2, WBP11, DENND4C, RUFY1, ZBTB32, FBXL4, CLEC2D, CD74, PIK3CD, HERC5, BTN2A2, LILRB5, TGFBR3, HLCS, AGTPBP1, MAL, RPL39L, ZDHHC14, YIPF1, CALCOCO2, TBX21, HLF, STK38L,
STK24, LAP3, DYRK4, EIF1AY, RAD51C, SLC2A5, SMARCA2, SDF2, CMAS, SNX11, SH2D1A, WSB1, PRF1, CACNA1C, FCER2, TUBA3C, RFX3, VLDLR, SFXN1, RNGTT, DHRS4, COMMD10, CMAHP, RRAD, DOCK2,
BMI1, IGF1, TAP1, AIM2, JAM2, UTRN, FNBP1, NYX, COMMD3, RNF6, M6PR, BIRC3, NCAPD2, RGS9, DCPS, DPYS, TDO2, GPR183, ARHGEF9, GALK2, CASQ1, IL18R1, CHRNA6, SAV1, PRDX3,
ATP8B4, PIP4K2A, EIF2AK2, IL13RA1, NSD1, ABHD5, OSM, UPK1A, ATG12, RAB33A, RAD21, HSPA4L, DNAI1, BHLHE40, CD80, EML1, IL2RB, HLA-DPA1, PCNX1, PTGER4, FOXJ2, SOCS1, ITGAX, TNF, ATXN7,
NSUN3, CAPN6, CX3CL1, CYLD, ADAM22, TANK, ACTR1B, MTF1, TEX14, LRBA, EDN2, GPR132, TRIP10, BATF, COQ3, TRAF1, HSD17B6, PARK7, COL9A2, ARL6IP5, PHKA1, BCKDHB, MAPRE2, ISOC1, HLA-DOA,
DARS1, TRIM38, ADAM19, RNF19B, LST1, TBC1D4, OPTN, SH2D2A, TRIM52, IFIH1, LTB, TDRD12, ELMO1, COLQ, GRK2, NFKB1, DMC1, GNGT2, GPR19, EXOSC8, MAML1, HLA-DMA, TEX13B, VAMP5, TRAF6,
IRF5

Low expression (398):
ITGAE, KHSRP, TPD52L2, ERGIC3, SARAF, PIGT, HGS, DLG1, CSTF1, SERTAD2, SGTA, EXPH5, TNFRSF1A, CDK5RAP1, ZNF268, SMURF2, CBX8, KBTBD2, SPTBN1, DPM1, ATXN10, ZNF148, PLPPR4, TMEM33, MCAT,
ZNF91, KPNA1, DDX27, SLC36A1, TEAD3, H1-0, SCAND1, SRSF6, ADGRA3, GMEB2, MAP3K15, PLXNA3, TBC1D16, POLR2C, CSNK1D, EIF6, ZNF235, ATP5F1E, HAND1, LAMA5, PCDHGC3, CDK10, TBC1D9, YTHDF1, RAE1,
AHCY, ITSN1, NAA30, MAPRE1, CSE1L, TTLL12, DNAAF5, PICALM, MMP15, SCRN1, MOCS1, HSBP1, BLCAP, PCYT2, SENP3, PPM1E, CTNND1, FBXL18, YES1, SEPTIN9, SMAD1, NUP85, ZFYVE16, KATNB1, SMG6,
CCR2, DDX42, MYO10, DEFA4, CRELD2, ZNF276, ST3GAL5, CIAPIN1, YWHAE, MARCKSL1, H2BC4, ZNF124, SAMM50, CRK, GOLM1, CST2, FTSJ3, PDGFC, EVI5, DNAJB1, MORF4L2, TEAD1, F3, ARMCX5, EIF3B,
IDH3B, MMP14, RPN2, NCOA6, SLC7A6, LAMC1, SIAH1, TBC1D12, TAF4, WIPI2, COQ9, WNT10B, TLE1, ACBD3, USP6NL, LTBP1, CUX1, NDST1, ALB, BCAM, DCXR, SMPDL3A, TCEAL1, TNFRSF21, BCL7A,
TSC2, NDUFS1, STMN4, ZNF443, PLPP3, GABRA1, CDC42EP4, TUSC3, TMPRSS5, EPHB4, PNPLA3, C5AR2, FGF14, UGDH, RAC1, TGFA, AASS, VN1R1, TTI1, GTF3C1, THOP1, KCNG2, DNMT3B, KLHDC4, PRKAB2,
EGR1, SCAMP1, SPAG16, MKKS, NOC4L, RAB40B, PRKDC, ENAH, P2RY14, SNX13, ARSA, KIAA1654, NOL11, HCG18, PYGB, NAB2, SNN, RRAGD, AIMP2, MADCAM1, PHC2, ASAH1, OCRL, MCPH1, PDGFD,
SS18L1, MRM2, ZFP64, EMID1, DCUN1D4, PSG3, AQP4, VAPA, CPNE1, DOK4, NELFCD, CAVIN1, VPS35, PDIA5, ITPA, UBA52, SCO2, WNT6, CLIC3, GPS1, KRT3, QPRT, ST6GALNAC5, COTL1, FASTKD5,
CCL23, TIMP2, PTCH2, EXOC7, RBM15B, CELSR2, MYO1B, MORC1, LMO3, SLC25A23, TMLHE, TCEAL4, MTMR11, ZMYM1, SOCS6, SF3B3, EIF4E2, SLC29A2, ZSWIM1, SLC6A9, RASAL2, SLC35G2, ZNF26, GTPBP8, MRPL12,
STAU1, MYBBP1A, CTIF, ZNF551, BCORL1, SLC5A2, DET1, REEP4, RAB36, PPP1R9A, ZNF365, KANK2, CRCP, PKN2, ZNF140, APH1A, LRRC49, CHMP3, TULP4, RHOBTB1, PANK2, CHMP1A, CCDC47, GSS, NOL4,
SRPX, PLCG2, ERLIN2, USP22, WDR19, MED9, ATP1B1, H3-3B, MARK1, SSX2IP, ZSCAN2, TMF1, ATRN, WDR45, PSORS1C1, ADARB1, ATMIN, DSC2, DDX19A, YWHAB, COL6A1, FAM3C, MTERF1, EHMT1, OGFR,
DIP2C, LGR4, CBS, CTNNBL1, COL2A1, RPAP1, CHST15, TOP1, GTF2IRD1, UTP14A, PSMA7, GNAS, KRT1, LRRC59, RGS7, DHRS3, SRP72, AAMP, BRIX1, ZNF331, VAC14, CST3, CNGB1, IDH1, MLC1,
PTK7, BACE2, DDN, MLYCD, RNF130, PLEKHG6, DHDDS, TPBG, MUC4, UCKL1, GAS6, ZNF74, LILRA5, KLF4, PPIC, SPTBN2, NPAS1, KLHL1, ARSJ, ADRM1, ARAP3, ENTPD6, PLA2G4B, HRH2, RSPH14,
ELANE, CTPS2, SERPINF1, SCML2, EI24, ZDHHC7, ATP6V1G1, GPR4, NETO2, SLC30A9, TXNRD1, USP14, DDX28, INPP4B, HSD3B2, PHKB, CTBP2, RHOT1, P4HB, RPS6KA5, SEH1L, IMPACT, MTFR1, HNF1B, THRAP3,
SMG7, PIGG, MNT, GATA6, MANSC1, KRT37, PHKG2, CHD3, GALNS, COLGALT1, CYP27A1, ZFYVE9, TOMM34, OSBPL2, SHTN1, MED13, SOCS5, DENND2A, FMNL2, SMPDL3B, SVIL, ZNF133, ELAVL2, LIFR, CLEC7A,
EDA, KDELR2, ZNF84, GATAD2A, PLS3, ZC4H2, EMC8, KDM5B, PDLIM2, SERPINE2, SCN9A, STX6, TGFB2, SOX2, GTF2H1, KLF15, PLK2, KRT14, KEL, PFKM, MGC40069, HIF1A, ROR1
